Organism: Homo sapiens
Source: DisGeNET, all sources
Class: Neoplastic Process

Score 0.3 or more (6):
- TP53 (tumor protein p53)
- HRAS (HRas proto-oncogene, GTPase)
- POU4F1 (POU class 4 homeobox 1)
- FGFR3 (fibroblast growth factor receptor 3)
- KRAS (KRas proto-oncogene, GTPase)
- MTHFR (methylenetetrahydrofolate reductase)

Score 0.1 to 0.3 (1):
- PDXP (pyridoxal phosphatase)

Score below 0.1, mostly text-mined (110):
CDKN2A, BCL2, MAL, CADM1, PAX1, SLC2A1, CYP2B6, HLA-DQB1, HLA-DRB1, IFNG, MYC, SOX1, RBM45, MIR124-2, H3P10, ACP3, ADCYAP1, ANXA3, CCND1, CA2, CA9, SLC25A20, CD44, CD68, LRBA,
CDKN1A, CEACAM5, CISH, CST6, CTNNB1, CTSL, DAPK1, DUT, EGFR, FANCA, FHIT, VEGFD, FLT4, GATA3, GNAO1, GTF2H4, HLA-A, HLA-B, HLA-DQB2, HSPB1, HSPB2, KRT10, KRT19, LMX1A, MBL2,
MMP1, MMP2, MPG, MUC1, MUTYH, NKX6-1, OAS3, OGG1, REG3A, PGR, PIK3CA, POU4F2, POU4F3, POU5F1, MAPK1, RAD21, RPS19, S100A9, CCL2, SOD2, SULT1A1, TAP1, TIMP3, SEC62, TWIST1,
VEGFC, VIM, NSD2, ZIC1, ST8SIA4, ASAP2, HSPB3, KLF4, MRPS30, PAPOLA, PRDX3, TMC6, PDAP1, TUSC2, EPB41L3, SULF1, SMUG1, NOP53, ASAP1, MTPAP, MEG3, SAGE1, CIP2A, APOBEC3G, AKTIP,
ZNF614, TMC8, ZNF582, TAFA4, MIR15B, MIR214, MIR375, POU5F1P3, POU5F1P4, LOC110806263

Disease: Carcinoma in situ of uterine cervix
UMLS: C0851140
